Organism: Mus musculus
Source: miEAA, miRWalk GO mature

microRNAs (17):
- mmu-let-7b-5p
- mmu-miR-136-5p
- mmu-miR-149-5p
- mmu-miR-15a-5p
- mmu-miR-17-5p
- mmu-miR-181a-5p
- mmu-miR-223-3p
- mmu-miR-24-3p
- mmu-miR-26a-5p
- mmu-miR-30e-5p
- mmu-miR-324-3p
- mmu-miR-340-5p
- mmu-miR-34b-5p
- mmu-miR-425-5p
- mmu-miR-541-5p
- mmu-miR-758-3p
- mmu-miR-9-5p

microRNA set: GO0004890 gaba a receptor activity
